GO term: histone deacetylase activity
Species: Arabidopsis thaliana
Database: Gene Ontology annotations
Description: Removal of an acetyl group from a lysine residue in a histone.
Identifier: GO:0004407
Synonyms: histone deacetylase activity (NAD-independent)
Parent terms: is a protein lysine deacetylase activity; is a histone modifying activity
Child terms with annotated genes: histone deacetylase activity, NAD-dependent (1); histone deacetylase activity, hydrolytic mechanism (11)
Aspect: molecular function
Evidence codes: IBA biological aspect of ancestor; IDA direct assay; IEA electronic annotation; IMP mutant phenotype; ISS sequence or structural similarity

Genes annotated directly (14):
- AT5G08450 (zinc finger CCCH domain protein): enables, IDA PMID:24058159
- HDA2 (histone deacetylase 2): enables, IEA; IBA
- HDA08 (histone deacetylase 8): enables, IBA
- HD2B (histone deacetylase 2B): enables, IMP PMID:28855334; ISS PMID:10792817
- SRT2 (sirtuin 2): enables, IBA
- HDA18 (histone deacetylase of the RPD3/HDA1 superfamily 18): enables, IDA PMID:23362208; IBA
- HD1 (histone deacetylase 1): enables, IMP PMID:11134508; IDA PMID:16699543; IDA PMID:22381007; IEA; 2 more
- HDA7 (histone deacetylase7): enables, IEA; IBA
- HDA3 (histone deacetylase 3): enables, IMP PMID:28855334
- HDA9 (histone deacetylase 9): enables, IEA; IBA
- HDA15 (histone deacetylase 15): enables, IDA PMID:23548744; IDA PMID:32878973; IBA
- HDA6 (histone deacetylase 6): enables, IMP PMID:21398257; IEA; IBA; ISS PMID:11340181
- HDA14 (histone deacetylase 14): enables, IBA
- HDA05 (histone deacetylase 5): enables, IDA PMID:25922987; IBA

Further genes annotated to more specific terms (3):
hda10 hda17 SRT1
